Relations of Homo sapiens EXOC2 in curated interaction databases, through Pathway Commons

EXOC2 interacts with AAK1 (IntAct/BioGRID) [PMID 32707033]; AATF (BioGRID) [PMID 31363146]; ACE2 (BioGRID) [PMID 36057605]; APLNR (IntAct/BioGRID) [PMID 28514442, 33961781]; ATG14 (BioGRID) [PMID 21241894]; AVPR2 (BioGRID) [PMID 33961781]; BECN1 (BioGRID) [PMID 21241894, 24056301]; BSG (IntAct/BioGRID) [PMID 26186194, 28514442, 33961781]; C9orf78 (BioGRID) [PMID 35241646]; CD6 (BioGRID) [PMID 33961781]; CD70 (BioGRID) [PMID 33961781]; CDC5L (IntAct/BioGRID) [PMID 20467437]; CDKN2A (IntAct/BioGRID) [PMID 27229929]; CFTR (IntAct) [PMID 26618866]; CHRM3 (IntAct/BioGRID) [PMID 28514442, 33961781]; CLEC16A (BioGRID) [PMID 36538041]; CLSTN1 (BioGRID) [PMID 33961781]; COMTD1 (BioGRID) [PMID 33961781]; CTDP1 (IntAct/BioGRID) [PMID 31240132]; CUL3 (BioGRID) [PMID 35563538]; CXCR4 (BioGRID) [PMID 33961781]; DDRGK1 (BioGRID) [PMID 32807901]; DHX40 (BioGRID) [PMID 35831314]; DHX9 (BioGRID) [PMID 35831314]; DISC1 (IntAct) [PMID 31413325].
EXOC2 interacts with DLAT (BioGRID) [PMID 35831314]; EDNRB (IntAct/BioGRID) [PMID 28514442, 33961781]; EFTUD2 (BioGRID) [PMID 28515276]; EGFR (IntAct) [PMID 25594178]; ESR1 (IntAct/BioGRID) [PMID 31527615]; ESR2 (BioGRID) [PMID 29509190]; ESX1 (IntAct/BioGRID) [PMID 21988832]; EXOC1 (IntAct/DIP/BioGRID/HPRD) [PMID 9655500, 14525976, 19885391, 26344197, 27173435, 28514442 and 3 more]; EXOC3 (IntAct/BioGRID/HPRD) [PMID 9655500, 14525976, 22939629, 26344197, 27173435, 28514442 and 2 more]; EXOC3L1 (BioGRID) [PMID 33961781]; EXOC4 (IntAct/BioGRID/HPRD) [PMID 9655500, 14525976, 21241894, 22939629, 26344197, 27173435 and 1 more]; EXOC5 (IntAct/BioGRID/HPRD) [PMID 9655500, 14525976, 22939629, 26344197, 27173435, 35831314]; EXOC6 (IntAct/BioGRID) [PMID 22939629, 26344197, 27173435, 28514442, 33961781, 35831314]; EXOC6B (IntAct/BioGRID) [PMID 27173435, 33961781]; EXOC7 (IntAct/BioGRID/HPRD) [PMID 9655500, 14525976, 22939629, 26344197, 27173435, 35831314]; EXOC8 (IntAct/BioGRID/HPRD) [PMID 9655500, 14525976, 22939629, 24056301, 26344197, 27173435 and 3 more]; FPR1 (BioGRID) [PMID 33961781]; FXYD3 (BioGRID) [PMID 33961781]; GET4 (BioGRID) [PMID 22939629]; GPR17 (BioGRID) [PMID 33961781]; GPR182 (BioGRID) [PMID 33961781]; GPR45 (BioGRID) [PMID 33961781]; GYPA (BioGRID) [PMID 33961781]; H2AC4 (BioGRID) [PMID 27248496]; H2AC8 (BioGRID) [PMID 27248496].
EXOC2 interacts with H2BC3 (BioGRID) [PMID 27248496]; H4C1 (BioGRID) [PMID 27248496]; H4C11 (BioGRID) [PMID 27248496]; H4C12 (BioGRID) [PMID 27248496]; H4C13 (BioGRID) [PMID 27248496]; H4C14 (BioGRID) [PMID 27248496]; H4C15 (BioGRID) [PMID 27248496]; H4C16 (BioGRID) [PMID 27248496]; H4C2 (BioGRID) [PMID 27248496]; H4C3 (BioGRID) [PMID 27248496]; H4C4 (BioGRID) [PMID 27248496]; H4C5 (BioGRID) [PMID 27248496]; H4C6 (BioGRID) [PMID 27248496]; H4C8 (BioGRID) [PMID 27248496]; H4C9 (BioGRID) [PMID 27248496]; HDAC2 (BioGRID) [PMID 30737378]; HECTD1 (BioGRID) [PMID 33711283]; HTR6 (BioGRID) [PMID 23027611]; IL1R2 (IntAct/BioGRID) [PMID 28514442, 33961781]; KBTBD4 (BioGRID) [PMID 33417871]; KIR2DL4 (BioGRID) [PMID 33961781]; LPAR6 (BioGRID) [PMID 26186194]; LRRK2 (IntAct) [PMID 31046837]; MOV10 (BioGRID) [PMID 22658674]; MYC (BioGRID) [PMID 29467282].
EXOC2 interacts with NCBP1 (BioGRID) [PMID 35831314]; NPTN (BioGRID) [PMID 33961781]; NTRK1 (BioGRID) [PMID 25921289]; NXF1 (BioGRID) [PMID 22658674]; P2RY10 (BioGRID) [PMID 33961781]; P2RY6 (IntAct/BioGRID) [PMID 30833792]; P2RY8 (BioGRID) [PMID 33961781]; PGM1 (BioGRID) [PMID 26344197]; PIK3C3 (BioGRID) [PMID 21241894]; PLEKHA4 (BioGRID) [PMID 31091453]; PRG4 (HPRD) [PMID 9655500, 14525976]; PRKN (BioGRID) [PMID 35256949]; PTGER3 (BioGRID) [PMID 26186194]; RAB11A (BioGRID) [PMID 34079125]; RALA (BIND/BioGRID/HPRD) [PMID 12624092, 12839989, 14525976, 15920473, 21241894]; RALB (IntAct/BioGRID) [PMID 14525976, 21241894, 24056301, 27173435]; RANBP9 (BioGRID) [PMID 21516116]; RHOB (BioGRID) [PMID 34079125]; RIPK4 (IntAct/BioGRID) [PMID 26972000]; RUBCN (BioGRID) [PMID 21241894]; SCARA3 (BioGRID) [PMID 26186194]; SCN2B (BioGRID) [PMID 26186194, 33961781]; SDC2 (BioGRID) [PMID 33961781]; SERGEF (IntAct/BioGRID/HPRD) [PMID 12459492, 14980502]; SHMT2 (BioGRID) [PMID 22658674].
EXOC2 interacts with SLC18A2 (BioGRID) [PMID 33961781]; SMAD4 (BioGRID) [PMID 31932471]; SNW1 (IntAct/BioGRID) [PMID 20467437]; SPTBN2 (BioGRID) [PMID 26344197]; TBK1 (BioGRID) [PMID 24056301, 28716898]; TNFSF13B (IntAct/BioGRID) [PMID 30833792]; TRIM67 (BioGRID) [PMID 36215168]; ULK1 (BioGRID) [PMID 21241894]; USP33 (BioGRID) [PMID 24056301]; VIRMA (BioGRID) [PMID 29507755]; VPS53 (BioGRID) [PMID 20685960]; WDR76 (BioGRID) [PMID 27248496, 31353912]; YWHAZ (BioGRID) [PMID 35271311]; ZRANB1 (BioGRID) [PMID 35944360].
EXOC2 is in a complex with EXOC1 (IntAct/CORUM) [PMID 11493706, 14681455, 22420621, 25964651, 26240175]; EXOC3 (IntAct/CORUM) [PMID 11493706, 14681455, 22420621, 25964651, 26240175]; EXOC4 (IntAct/CORUM) [PMID 11493706, 14681455, 22420621, 25964651, 26240175]; EXOC5 (IntAct/CORUM) [PMID 11493706, 14681455, 22420621, 25964651, 26240175]; EXOC6 (IntAct/CORUM) [PMID 11493706, 14681455, 22420621, 25964651, 26240175]; EXOC6B (IntAct) [PMID 14681455, 22420621, 26240175]; EXOC7 (IntAct/CORUM) [PMID 11493706, 14681455, 22420621, 25964651, 26240175]; EXOC8 (IntAct/CORUM) [PMID 11493706, 14681455, 22420621, 25964651, 26240175].